# GATA3 (GATA binding protein 3)

Organism: Homo sapiens
Source: ChEA3 tissue library, skin
Content: genes co-expressed with the factor in samples of this tissue

Co-expressed genes (300):
SH3RF2, KLK1, CHP2, BCL6, DLG2, NECTIN4, KRT77, TET3, GRHL2, PIK3C2B, HLF, EGR3, FGFR2, PDZD2, SACK1C, PARD6G, TPRG1, IL20RA, LCE5A, LRP4, KLF8, CTNNBIP1, WFDC5, AQP3, CLEC2A,
PERP, PROM2, LGALSL, BCL11B, TINCR, BCL11A, TTC22, ABLIM1, KLF5, DAPL1, BPIFC, AC025335.1, NMNAT3, ETV3, ATP6V1C2, NCCRP1, BMP7, ITM2B, POU2F3, TNFRSF19, FGFR3, KPLCE, TUFT1, IL22RA1, EMP2,
RAB3D, NIPAL1, ZNF750, POU3F1, RAPGEFL1, MAF, AADACL2, MPP7, SH3BP2, EPPK1, ZNF273, GAN, NEBL, PPP1R14C, XG, TANC1, AFF1, TIAM1, PLA2G4F, ANO1, MAFB, CCL27, LONRF1, RORA, LRATD1,
EXPH5, FOSL2, SLC28A3, GRIP1, CD1A, CDHR1, ANKRD35, HOPX, BTBD16, ENDOU, IQANK1, MUC15, ZBTB7C, OTUD7A, FOXQ1, YBX3, DLG5, CYP26B1, DOK4, VPS36, BNIPL, PDCD4, FBXW7, GLTP, FOXN3,
CLDN1, GDPD2, PPP1R13B, CASZ1, KLF3, MFSD6, TP53AIP1, SLC15A1, UBE4B, CCDC6, KRT10, PRRG4, DLX5, PLEKHA1, NFIB, AXIN2, DEFB1, HIPK1, ALDH3A2, DSC3, GSDMA, AFTPH, SCEL, SPRY1, KLF11,
ALDH2, DOCK9, BARX2, MAL2, ID4, CD207, ELMOD1, EGLN3, RP11-452N17.1, GATM, ARHGAP40, LY6G6C, HAL, ANKRD22, MRTFB, APCDD1, DAAM1, C5orf46, RMND5A, P2RY1, MAP3K1, CCL14, SLC39A2, KMT2E, NAB1,
FAM135A, IL37, CERS3, MIR1199, UNC93A, SERPINA12, SDR42E1, BTC, PPM1L, LRIT2, NMU, COBL, OTUD1, CD9, VANGL2, CXCL14, SULT1E1, DSG1, WIF1, LRRC1, TFAP2C, SH3D19, KIAA1671, ARHGEF35, AUTS2,
PTGER3, FOXN1, C1orf21, GPBP1L1, GCH1, AC005351.1, CD1E, BICDL1, IL1R2, YPEL2, RNF149, HOMER2, CMIP, ELOVL7, CYP4F12, KLRF2, SDR16C5, MPZL3, CLDN8, RXRA, HECA, STK24, SLC22A3, WNT16, GNAI1,
SLC49A4, SIAH1, LDLRAD3, H3-3A, KLK11, PCYT1A, PCGF3, CSTA, LAMB4, RETREG1, YTHDC1, CLINT1, L3MBTL4, CPEB2, SLC46A2, ARAP2, XCR1, GCSAM, PLEKHF2, CLIP1, VIPR1, RAB6A, DLX3, NPY1R, CLPX,
LSM14A, PCMTD1, PLA2G4D, MKRN1, ADRB2, KIF21A, FZD10, ADGRF2P, CELSR2, CLCN3, CES4A, SLC22A5, LPAR5, CPEB3, EEF2K, RAB10, KRT1, ESYT3, N4BP2L1, ZNF711, MAST4, PTPN3, CMAHP, P2RY14, CIRBP,
MBTD1, POF1B, EPHB6, PCF11, EXOC6B, TRIM35, MAP4K5, RAB14, RAB11A, ZBTB43, MCUR1, CA13, CREBBP, SLC16A10, RAPGEF4, FAM13C, GPR157, CNTNAP3B, TPPP, C11orf71, TMPRSS11GP, NDFIP2, EGLN1, TRIM29, CENPP,
PANK1, XK, TACC2, MYCL, ARHGEF26, CLEC5A, NIPAL2, RAB11FIP1, PPP4R3A, CCDC120, MTMR1, GAL3ST4, GIPC2, PHYHIP, NFATC3, BLMH, FHIP1A, WNT4, KRT73, PNRC1, GSTA4, CAPNS2, RP11-569G9.7, SERPINB13, BRWD3
